Organism: Bos taurus
Source: Gene Ontology annotations
Aspect: molecular function
Evidence codes: IBA biological aspect of ancestor

Genes annotated directly (1):
- GRHPR: enables, IBA

GO term: hydroxypyruvate reductase (NADH) activity
Catalysis of the reaction: (R)-glycerate + NAD+ = 3-hydroxypyruvate + NADH + H+.
Identifier: GO:0008465
Synonyms: glycerate dehydrogenase (NAD+) activity
Parent terms: is a hydroxypyruvate reductase [NAD(P)H] activity
